Organism: Xenopus tropicalis
Source: Gene Ontology annotations
Aspect: biological process
Evidence codes: IBA biological aspect of ancestor

Genes annotated directly: involved in, IBA (4):
ovol1, ovol2, LOC105945182, ovol3

Further genes annotated to more specific terms (32):
ercc2, krt8.2, trrap, casp3.2, krt6b, krt78.9, krt59, jag1, krt78.5, tgm3l.7, krt78.3, krt7, krt61, krt78.2, tgm6, celsr2, kdf1, tmem132e, tgm1, LOC105946148, myo6, krt80, krt78.6, bpil.2, krt78.4,
krt78, whrn, tgm3l.2, ush1c, krt62, krt78.7, pdzd7

GO term: epidermal cell differentiation
The process in which a relatively unspecialized cell acquires specialized features of an epidermal cell, any of the cells making up the epidermis.
Identifier: GO:0009913
Parent terms: is a epithelial cell differentiation; part of epidermis development
Child terms with annotated genes: keratinocyte differentiation (23); hair cell differentiation (9)
